Organism: Saccharomyces cerevisiae S288C
Source: Saccharomyces Genome Database phenotype annotations

Genes whose perturbation gives this phenotype (68):
- GCN1 (Gcn1p): null, homozygous diploid, zinc dichloride (3mM), zinc sensitive null mutant accumulates Zn2+ after treatment with ZnCl2 for 2 hrs PMID:31836620
- CSM1 (Csm1p): null, homozygous diploid, zinc dichloride (3mM), zinc sensitive null mutant accumulates Zn2+ after treatment with ZnCl2 for 2 hrs PMID:31836620
- VTC2 (vacuolar transporter chaperone): null, homozygous diploid, zinc dichloride (3mM), zinc sensitive null mutant accumulates Zn2+ after treatment with ZnCl2 for 2 hrs PMID:31836620
- NTG1 (bifunctional N-glycosylase/AP lyase NTG1): null, homozygous diploid, zinc dichloride (3mM), zinc sensitive null mutant accumulates Zn2+ after treatment with ZnCl2 for 2 hrs PMID:31836620
- GGA2 (phosphatidylinositol 4-phosphate-binding protein): null, homozygous diploid, zinc dichloride (3mM), zinc sensitive null mutant accumulates Zn2+ after treatment with ZnCl2 for 2 hrs PMID:31836620
- SRF1 (phospholipase D regulator): null, homozygous diploid, zinc dichloride (3mM), zinc sensitive null mutant accumulates Zn2+ after treatment with ZnCl2 for 2 hrs PMID:31836620
- PHO90 (SPX domain-containing inorganic phosphate transporter): null, homozygous diploid, zinc dichloride (3mM), zinc sensitive null mutant accumulates Zn2+ after treatment with ZnCl2 for 2 hrs PMID:31836620
- SPS18 (Sps18p): null, homozygous diploid, zinc dichloride (3mM), zinc sensitive null mutant accumulates Zn2+ after treatment with ZnCl2 for 2 hrs PMID:31836620
- APS3 (Aps3p): null, homozygous diploid, zinc dichloride (3mM), zinc sensitive null mutant accumulates Zn2+ after treatment with ZnCl2 for 2 hrs PMID:31836620
- VMA21 (Vma21p): null, homozygous diploid, zinc dichloride (3mM), zinc sensitive null mutant accumulates Zn2+ after treatment with ZnCl2 for 2 hrs PMID:31836620
- SLX8 (SUMO-targeted ubiquitin ligase complex subunit SLX8): null, homozygous diploid, zinc dichloride (3mM), zinc sensitive null mutant accumulates Zn2+ after treatment with ZnCl2 for 2 hrs PMID:31836620
- SWP82 (Swp82p): null, homozygous diploid, zinc dichloride (3mM), zinc sensitive null mutant accumulates Zn2+ after treatment with ZnCl2 for 2 hrs PMID:31836620
- PIF1 (DNA helicase PIF1): null, classical genetics, mitochondrial accumulation of zinc is elevated, but not cytoplasmic accumulation PMID:20858222
- HXT1 (hexose transporter HXT1): null, homozygous diploid, zinc dichloride (3mM), zinc sensitive null mutant accumulates Zn2+ after treatment with ZnCl2 for 2 hrs PMID:31836620
- DBF2 (serine/threonine-protein kinase DBF2): null, homozygous diploid, zinc dichloride (3mM), zinc sensitive null mutant accumulates Zn2+ after treatment with ZnCl2 for 2 hrs PMID:31836620
- ERG6 (sterol 24-C-methyltransferase): null, classical genetics PMID:24164706
- VPS45 (Vps45p): null, homozygous diploid, zinc dichloride (3mM), zinc sensitive null mutant accumulates Zn2+ after treatment with ZnCl2 for 2 hrs PMID:31836620
- POL32 (DNA polymerase delta subunit POL32): null, homozygous diploid, zinc dichloride (3mM), zinc sensitive null mutant accumulates Zn2+ after treatment with ZnCl2 for 2 hrs PMID:31836620
- MRP10 (mitochondrial 37S ribosomal protein mS37 MRP10): null, homozygous diploid, zinc dichloride (3mM), zinc sensitive null mutant accumulates Zn2+ after treatment with ZnCl2 for 2 hrs PMID:31836620
- TUS1 (Rho family guanine nucleotide exchange factor TUS1): null, homozygous diploid, zinc dichloride (3mM), zinc sensitive null mutant accumulates Zn2+ after treatment with ZnCl2 for 2 hrs PMID:31836620
- DEG1 (pseudouridine synthase DEG1): null, homozygous diploid, zinc dichloride (3mM), zinc sensitive null mutant accumulates Zn2+ after treatment with ZnCl2 for 2 hrs PMID:31836620
- ZRT1 (high-affinity Zn(2+) transporter ZRT1): null, classical genetics, Al3+ supplemented, low-pH, low-phosphate (LPP) medium PMID:18463798
- YPR123C: null, homozygous diploid, zinc dichloride (3mM), zinc sensitive null mutant accumulates Zn2+ after treatment with ZnCl2 for 2 hrs PMID:31836620
- POP2 (CCR4-NOT core DEDD family RNase subunit POP2): null, homozygous diploid, zinc dichloride (3mM), zinc sensitive null mutant accumulates Zn2+ after treatment with ZnCl2 for 2 hrs PMID:31836620
- DHH1 (DExD/H-box ATP-dependent RNA helicase DHH1): null, homozygous diploid, zinc dichloride (3mM), zinc sensitive null mutant accumulates Zn2+ after treatment with ZnCl2 for 2 hrs PMID:31836620
- VTC4 (Vtc4p): null, homozygous diploid, zinc dichloride (3mM), zinc sensitive null mutant accumulates Zn2+ after treatment with ZnCl2 for 2 hrs PMID:31836620
- BNI1 (formin BNI1): null, homozygous diploid, zinc dichloride (3mM), zinc sensitive null mutant accumulates Zn2+ after treatment with ZnCl2 for 2 hrs PMID:31836620
- YDL041W: null, homozygous diploid, zinc dichloride (3mM), zinc sensitive null mutant accumulates Zn2+ after treatment with ZnCl2 for 2 hrs PMID:31836620
- VTC5 (Vtc5p): null, homozygous diploid, zinc dichloride (3mM), zinc sensitive null mutant accumulates Zn2+ after treatment with ZnCl2 for 2 hrs PMID:31836620
- PTC6 (type 2C protein phosphatase PTC6): null, homozygous diploid, zinc dichloride (3mM), zinc sensitive null mutant accumulates Zn2+ after treatment with ZnCl2 for 2 hrs PMID:31836620
- CCZ1 (Ccz1p): null, homozygous diploid, zinc dichloride (3mM), zinc sensitive null mutant accumulates Zn2+ after treatment with ZnCl2 for 2 hrs PMID:31836620
- IMA5 (oligo-1,6-glucosidase IMA5): null, homozygous diploid, zinc dichloride (3mM), zinc sensitive null mutant accumulates Zn2+ after treatment with ZnCl2 for 2 hrs PMID:31836620
- ARP5 (actin-related protein ARP5): null, homozygous diploid, zinc dichloride (3mM), zinc sensitive null mutant accumulates Zn2+ after treatment with ZnCl2 for 2 hrs PMID:31836620
- GET3 (guanine nucleotide exchange factor GET3): null, homozygous diploid, zinc dichloride (3mM), zinc sensitive null mutant accumulates Zn2+ after treatment with ZnCl2 for 2 hrs PMID:31836620
- SIT4 (type 2A-related serine/threonine-protein phosphatase SIT4): null, homozygous diploid, zinc dichloride (3mM), zinc sensitive null mutant accumulates Zn2+ after treatment with ZnCl2 for 2 hrs PMID:31836620
- RRI1 (COP9 signalosome catalytic subunit RRI1): null, classical genetics PMID:24164706
- SUM1 (Sum1p): null, homozygous diploid, zinc dichloride (3mM), zinc sensitive null mutant accumulates Zn2+ after treatment with ZnCl2 for 2 hrs PMID:31836620
- PHO87 (SPX domain-containing inorganic phosphate transporter): null, homozygous diploid, zinc dichloride (3mM), zinc sensitive null mutant accumulates Zn2+ after treatment with ZnCl2 for 2 hrs PMID:31836620
- DUN1 (serine/threonine protein kinase DUN1): null, homozygous diploid, zinc dichloride (3mM), zinc sensitive null mutant accumulates Zn2+ after treatment with ZnCl2 for 2 hrs PMID:31836620
- SRS2 (DNA helicase SRS2): null, homozygous diploid, zinc dichloride (3mM), zinc sensitive null mutant accumulates Zn2+ after treatment with ZnCl2 for 2 hrs PMID:31836620
- PTC7 (type 2C protein phosphatase PTC7): null, homozygous diploid, zinc dichloride (3mM), zinc sensitive null mutant accumulates Zn2+ after treatment with ZnCl2 for 2 hrs PMID:31836620
- IMP21 (Imp21p): null, homozygous diploid, zinc dichloride (3mM), zinc sensitive null mutant accumulates Zn2+ after treatment with ZnCl2 for 2 hrs PMID:31836620
- NEM1 (Nem1-Spo7 phosphatase catalytic subunit NEM1): null, homozygous diploid, zinc dichloride (3mM), zinc sensitive null mutant accumulates Zn2+ after treatment with ZnCl2 for 2 hrs PMID:31836620
- VPS35 (retromer subunit VPS35): null, homozygous diploid, zinc dichloride (3mM), zinc sensitive null mutant accumulates Zn2+ after treatment with ZnCl2 for 2 hrs PMID:31836620
- HFI1 (Hfi1p): null, homozygous diploid, zinc dichloride (3mM), zinc sensitive null mutant accumulates Zn2+ after treatment with ZnCl2 for 2 hrs PMID:31836620
- ADE12 (adenylosuccinate synthase): null, homozygous diploid, zinc dichloride (3mM), zinc sensitive null mutant accumulates Zn2+ after treatment with ZnCl2 for 2 hrs PMID:31836620
- NRK1 (ribosylnicotinamide kinase): null, homozygous diploid, zinc dichloride (3mM), zinc sensitive null mutant accumulates Zn2+ after treatment with ZnCl2 for 2 hrs PMID:31836620
- MMO1 (Mmo1p): null, homozygous diploid, zinc dichloride (3mM), zinc sensitive null mutant accumulates Zn2+ after treatment with ZnCl2 for 2 hrs PMID:31836620
- GIC1 (Gic1p): null, homozygous diploid, zinc dichloride (3mM), zinc sensitive null mutant accumulates Zn2+ after treatment with ZnCl2 for 2 hrs PMID:31836620
- TRR2 (thioredoxin-disulfide reductase TRR2): null, homozygous diploid, zinc dichloride (3mM), zinc sensitive null mutant accumulates Zn2+ after treatment with ZnCl2 for 2 hrs PMID:31836620
- SRB8 (Srb8p): null, homozygous diploid, zinc dichloride (3mM), zinc sensitive null mutant accumulates Zn2+ after treatment with ZnCl2 for 2 hrs PMID:31836620
- YLR232W: null, homozygous diploid, zinc dichloride (3mM), zinc sensitive null mutant accumulates Zn2+ after treatment with ZnCl2 for 2 hrs PMID:31836620
- EMC1 (Emc1p): null, homozygous diploid, zinc dichloride (3mM), zinc sensitive null mutant accumulates Zn2+ after treatment with ZnCl2 for 2 hrs PMID:31836620
- GCN2 (serine/threonine-protein kinase GCN2): null, homozygous diploid, zinc dichloride (3mM), zinc sensitive null mutant accumulates Zn2+ after treatment with ZnCl2 for 2 hrs PMID:31836620
- NUC1 (ribonuclease): null, homozygous diploid, zinc dichloride (3mM), zinc sensitive null mutant accumulates Zn2+ after treatment with ZnCl2 for 2 hrs PMID:31836620
- YJL218W (acetyltransferase): null, homozygous diploid, zinc dichloride (3mM), zinc sensitive null mutant accumulates Zn2+ after treatment with ZnCl2 for 2 hrs PMID:31836620
- YJL211C: null, homozygous diploid, zinc dichloride (3mM), zinc sensitive null mutant accumulates Zn2+ after treatment with ZnCl2 for 2 hrs PMID:31836620
- CTK1 (cyclin-dependent serine/threonine protein kinase CTK1): null, homozygous diploid, zinc dichloride (3mM), zinc sensitive null mutant accumulates Zn2+ after treatment with ZnCl2 for 2 hrs PMID:31836620
- YDR417C: null, homozygous diploid, zinc dichloride (3mM), zinc sensitive null mutant accumulates Zn2+ after treatment with ZnCl2 for 2 hrs PMID:31836620
- PHO85 (cyclin-dependent serine/threonine-protein kinase PHO85): null, homozygous diploid, zinc dichloride (3mM), zinc sensitive null mutant accumulates Zn2+ after treatment with ZnCl2 for 2 hrs PMID:31836620
- VMA2 (H(+)-transporting V1 sector ATPase subunit B): null, homozygous diploid, zinc dichloride (3mM), zinc sensitive null mutant accumulates Zn2+ after treatment with ZnCl2 for 2 hrs PMID:31836620
- STB5 (Stb5p): null, homozygous diploid, zinc dichloride (3mM), zinc sensitive null mutant accumulates Zn2+ after treatment with ZnCl2 for 2 hrs PMID:31836620
- APE4 (aspartyl aminopeptidase): null, homozygous diploid, zinc dichloride (3mM), zinc sensitive null mutant accumulates Zn2+ after treatment with ZnCl2 for 2 hrs PMID:31836620
- YDR203W: null, homozygous diploid, zinc dichloride (3mM), zinc sensitive null mutant accumulates Zn2+ after treatment with ZnCl2 for 2 hrs PMID:31836620
- TOM5 (Tom5p): null, homozygous diploid, zinc dichloride (3mM), zinc sensitive null mutant accumulates Zn2+ after treatment with ZnCl2 for 2 hrs PMID:31836620
- RER1 (protein retrieval receptor): null, homozygous diploid, zinc dichloride (3mM), zinc sensitive null mutant accumulates Zn2+ after treatment with ZnCl2 for 2 hrs PMID:31836620
- SND1 (Snd1p): null, homozygous diploid, zinc dichloride (3mM), zinc sensitive null mutant accumulates Zn2+ after treatment with ZnCl2 for 2 hrs PMID:31836620
- YHR112C (putative cystathionine beta-lyase): null, homozygous diploid, zinc dichloride (3mM), zinc sensitive null mutant accumulates Zn2+ after treatment with ZnCl2 for 2 hrs PMID:31836620

Phenotype: chemical compound accumulation: increased (zinc(2+))
Parent terms: is a chemical compound accumulation: increased
